Organism: Homo sapiens
Source: GenCC gene-disease validity submissions

Genes (1):
- RNF212 (ring finger protein 212): limited (autosomal recessive, Labcorp Genetics (formerly Invitae)) PMID:25342176 PMID:31125047; limited (autosomal recessive, PanelApp Australia) PMID:18239089 PMID:23396135

Disease: spermatogenic failure 62
Identifier: MONDO:0030508
